urea transport
Canis lupus familiaris, Gene Ontology annotations

The directed movement of urea into, out of or within the cell. Urea is the water-soluble compound H2N-CO-NH2.

Identifier: GO:0015840
Parent terms: is a one-carbon compound transport; is a nitrogen compound transport
Child terms with annotated genes: urea transmembrane transport (7)
Aspect: biological process
Evidence codes: IEA electronic annotation

Genes annotated directly (1):
- UPK3A (uroplakin 3A): involved in, IEA

Further genes annotated to more specific terms (7):
- SLC14A1 (solute carrier family 14 member 1)
- AQP3 (aquaporin 3)
- AQP10 (aquaporin 10)
- AQP9 (aquaporin 9)
- AQP7 (aquaporin 7)
- LOC119872581 (urea transporter 2)
- SLC14A2 (solute carrier family 14 member 2)
